Organism: Saccharomyces cerevisiae S288C
Source: Gene Ontology annotations
Aspect: molecular function
Evidence codes: IBA biological aspect of ancestor; IDA direct assay; IEA electronic annotation; RCA reviewed computational analysis

Genes annotated directly (1):
- GUD1: enables, IDA PMID:15565584; IEA; IBA; RCA (part of purine-containing compound salvage; occurs in cytosol; has input water; has input hydron; has input guanine)

GO term: guanine deaminase activity
Catalysis of the reaction: guanine + H2O + H+ = xanthine + NH4+.
Identifier: GO:0008892
Parent terms: is a hydrolase activity, acting on carbon-nitrogen (but not peptide) bonds, in cyclic amidines; is a deaminase activity
